Transcription factor: HOXB13 (homeobox B13)
Species: Homo sapiens
Database: ChEA3 tissue library, lymphatic
Content: genes co-expressed with the factor in samples of this tissue

Co-expressed genes (300):
RP11-810K23.10, RP11-810K23.9, STEAP2, MME, EFL1P2, EPHA6, CTC-830E23.1, AR, HTR2C, RP11-1081M5.3, VDAC2P1, OR11J2P, PPFIA2, EEF1B2P8, TTC6, RPS26P5, ZNF519P3, NCAM2, MAGEA2, CARS1P2, FOLH1, KLHL1, FBXL17, RANBP3L, GRK1,
BCAP31P1, NF1P1, TMEFF2, ZBBX, AKAP8P1, SLC30A4, PRKD1, RP11-744O11.2, ARHGEF26, RP11-512G4.1, OR11J5P, AC142525.1, PRAC1, PPP3CA, RP11-500K19.2, RP11-498E11.2, STXBP5L, AC133551.1, TP53TG3F, NF1P2, LUZP2, GAGE1, NF1P9, RP11-419C19.3, GULP1,
FOXA1, RP11-1J11.1, GTF2H2, RLN1, VCY, VCY1B, MAGEA3, RP11-429A20.2, RP11-478B11.2, CSMD1, GAGE12F, GAGE12G, RP11-476J6.1, MANEA, NBEAP1, OPRK1, SVIP, IL1RAPL1, CNTNAP4, CPNE3, SLITRK3, OR13K1P, RP11-678L1.1, GAGE12J, GPRIN2,
NETO1, RP11-20I6.1, RAB6C, STEAP1, RP11-12N13.2, SDHDP1, HOXC13, NIPSNAP3A, RP11-137L10.5, UGT2B17, USP54, AIDA, IGHV1OR15-6, DDC, DSEL, PTGFR, LDHAL6EP, OCLN, RP11-521A24.1, MAGEA6, PATE3, MAGEA12, BSNDP2, RP5-1046G13.2, SI,
RP11-497H16.8, HNRNPA1P73, OR51A9P, THAP12P4, ANK3, TMEM144, MTCO3P38, ADGRG6, RNF224, RP11-419C19.1, CSAG4, SACK1A, OR8D1, PEG3, GPR158, RBMY2YP, CSAG1, OR7E96P, SLC4A4, NAALADL2, OR1AA1P, RP11-846F4.10, LRBA, RP11-241F15.3, SNX18P12,
RP11-928F19.3, LRRC31, RBBP8NL, RP11-32B5.2, AP1M2, ZNF519P2, MTND4P17, OR52E7P, RLN2, GTF2IP3, C10orf62, PRAC2, HMGN1P12, BDP1, BARD1, RP11-566K19.11, GARIN6, PAGE1, USP24P1, EDN2, KDM6A, AC009237.2, RP11-548K12.3, CLUL1, CFAP276,
RP11-341B24.3, RP3-431C21.1, MARK2P15, RP11-241F15.1, PHF2P2, RP11-566K19.8, NLGN1, CTC-535M15.1, DNASE2B, RP11-241F15.10, OR8D2, STX19, OR13H1, CTC-461H2.2, RP11-629O19.1, DEFB126, TNFRSF19, MTND3P7, PCDHB5, DSC2, RP11-299A16.1, OR7E91P, AC124312.1, MMP16, PKP3,
GAGE13, RP11-747E23.1, DBT, DEUP1, RP11-393K19.1, RP11-439M15.1, ACP3, OR52Q1P, SYT4, TMEM125, TP53TG3B, EPB41L4B, CYP2C58P, RP11-268G12.2, MAOA, CH17-38B12.4, CARTPT, OR8B1P, ADGRV1, RBMY2WP, PLGRKT, RDH11, OR52E4, GTF2H2B, CFAP69,
AC140725.8, OR8B4, COX7B2, KCNN2, WDR72, USP43, CDRT15P10, SYCE3, IL38, PRKACB, ITPRID2, VTA1P2, OR8B6P, SSX2IP, SH3RF1, PRUNE2, ST13P2, AMELX, RP11-400G3.3, RP11-554D14.3, CDK19, OR8F1P, SNX18P2, ZNF648, SELENBP1,
CSPG5, AC003989.3, RP11-285M22.2, PNMA6B, RPL18P13, OR8X1P, MAGEC2, RP11-529P9.1, POTEI, PDE10A, CFAP52, NUDT12, RP1-27C22.1, TMEM52, RP11-72M10.4, SNX18P10, RP11-15B17.2, RP11-10G15.4, DNAAF11P1, PODXL2, MIA3, ERI2, OFD1P5Y, CLCN3, FOXD4L5,
RP11-713P14.1, RIT2, OR13C5, TRAM1L1, TBX3, SP9, GRB10, FAAH, RP11-1267H10.3, USP9Y, ATP5MC1P3, RAB6C-AS1, PLA2G4F, RP11-288G3.4, BNIP3P39, ARHGAP42P1, OR8B2, RP4-718P11.1, RP11-40A7.2, RP3-405J10.5, RP11-173M1.5, MYO6, CLDN7, FOLH1B, CYP2C19,
OR8B12, DHRS7, CYP4F30P, SNX18P23, GRHL2, ABHD10, MB, LENEP, ZNF728, CDC42EP3P1, RP11-745H7.1, ZNF29P, OR52E6, OR8B9P, AC136352.3, ZSCAN23, RP11-28O3.1, RAB6D, PLEKHB1, ISX, CLDN12, RNF225, C6orf118, GTF2H2C, RP11-1084J3.3
